Organism: Homo sapiens
Source: Enrichr library Rummagene transcription factors
Set type: gene sets mined from supplementary tables of open-access papers
Resource: https://rummagene.com/

Genes (38):
ADAMTSL4, ADGRA2, AK5, AKNA, AZIN2, BCL2L11, CDHR3, COL1A2, CYP2A13, CYP2A6, CYP2A7, CYP4V2, DEPTOR, DGLUCY, DNM3, EEIG2, FAT2, FBN1, FCER1G, FIBCD1, FLRT1, FZD1, HSD3B7, INPP4B, ITPR3,
ITPRIPL2, KLF13, LOXL3, MRC2, MSX1, NFIX, PCDH7, PCDHGB8P, PNRC1, RADIL, SLC15A3, TCN2, TIAM1

Gene set: PMC10291819-13287 2023 3380 MOESM11 ESM.pdf-26-CXXC5 CXXC5
Study: PMC10291819
